microRNA set: mitochondrial asparaginyl-tRNA aminoacylation (GO:0070145)
Species: Mus musculus
Database: miEAA, GO Annotations indirect mature

microRNAs (12):
mmu-miR-1195, mmu-miR-10b-5p, mmu-miR-759, mmu-miR-339-5p, mmu-miR-139-5p, mmu-miR-3082-5p, mmu-miR-3089-5p, mmu-miR-665-3p, mmu-miR-1934-5p, mmu-miR-5135, mmu-miR-10a-5p, mmu-miR-804
